# absent distal visceral endoderm

Organism: Mus musculus
Source: Mouse Genome Informatics, Mammalian Phenotype annotations of single-gene genotypes

absence of the precursors of the anterior visceral endoderm that arises at the distal tip of the embryo

Genes whose perturbation gives this phenotype (2):
- Bptf (bromodomain PHD finger transcription factor): Bptf<Gt(XG023)Byg>/Bptf<Gt(XG023)Byg> PMID:18974875
- Ino80 (INO80 complex subunit): Ino80<tm1.2Jland>/Ino80<tm1.2Jland> PMID:26975355

Identifier: MP:0012161
Parent terms: is a abnormal distal visceral endoderm morphology
